Organism: Homo sapiens
Source: DisGeNET, all sources
Class: Disease or Syndrome

Score below 0.1, mostly text-mined (11):
MMP9, TNF, MMP2, RELA, SYT1, TIMP1, TIMP2, GDF15, RMC1, GORASP1, WNK1

Disease: Tuberculosis, Central Nervous System
UMLS: C0275904
